# ESR2 (estrogen receptor 2)

Organism: Homo sapiens
Source: ChEA3, ReMap ChIP-seq library
Content: genes near the strongest ChIP-seq peaks of the factor, merged over experiments

Putative targets (1445):
NUBP2, MAFF, EME2, MRPS34, SPSB3, IGFALS, NME3, PLA2G6, SLC25A42, ZNF703, GALNT7, RNU6-607P, LINC01605, PRKAG2, PRKAG2-AS1, PGPEP1L, GASAL1, BCOR, COMTD1, FAM174B, P3H4, FKBP10, HOXA7, HOXA3, HOXA6,
HOXA5, HOXA4, RNU7-160P, HOXA-AS3, CUEDC1, KLC1, FAHD1, HOXB-AS3, HAGH, BAG5, COA8, JUP, TFAP2A, HOXA10-AS, HOXB2, PTTG1IP, KCNC4-DT, GCOM1, MYZAP, ACYP1, ZNF768, LINC00886, RRM2, SIX2, COX5A,
MIR196B, CLUH, SND1, GCH1, CHPT1, ACP6, RAB34, RGS10, FBXL3, PAPSS2, TADA1, SPRY2, BLMH, KCNC4, HOXD11, MIDN, VDAC2, ABHD17A, RPL23A, HOXB-AS2, HOXB-AS1, TRMT61A, ZNF503, COA7, E4F1,
ZNF503-AS2, RNU6-1267P, CSTB, DLEU2, FOXA1, TTC6, SLC25A1, CYP1B1-AS1, SNORD42B, HOXD10, JARID2-AS1, CAPZA2, MCOLN1, KLF16, CLDN14, PNPLA2, MIR4450, ZNF358, RPL13, JARID2, ENDOG, HOXC10, SCOC, TFAP2A-AS1, STAT5B,
BCL9, RNU6-604P, HOXC-AS3, LINC01311, CEBPA, CEBPA-DT, ATP5F1D, SNORD68, SPMIP3, SNORD4A, FASN, RNU4-68P, ZNF775, SPATA2L, VPS9D1-AS1, ZC2HC1C, LINC00963, MGAT3-AS1, MAMDC4, PROCA1, MRPL43, TWNK, LZTS2, CRACR2B, HOTAIR,
REPIN1, SNORD42A, HOXD12, CIRBP, HOXA9, BCL7A, SNORD4B, AKAP1, CD151, LINC01303, PGP, BCR, PTPRF, PHPT1, CBARP, ISL1, ZSWIM6, DRAXIN, MAD2L2, SNORA52, LINC00896, HOXC11, LRRC8E, MAP2K7, STAT5A,
BRICD5, LINC01816, CHD7, PIDD1, RPLP2, BSG, NEK8, CASZ1, LINC01270, ZNF747, LEKR1, IER5L, HOXC6, DNASE1L2, DECR1, SERPINB6, LINC01011, NQO2, HEY1, LINC01607, RNU6-236P, MIR196A2, RNA5SP463, DHRS3, RMDN2-AS1,
MIR5689HG, PERP, LINC00518, LINC01586, TLCD1, HSPB1, NBN, NOXO1, GFER, LAPTM4B, RNU7-138P, EDF1, HOXC9, NHERF1, MIR3615, AJM1, SLC11A2, RNU6-1273P, LETMD1, HOXA10, ABCG2, CKB, HPS3, SLC29A1, SCAMP4,
KDF1, ADAT3, HOXC-AS2, MIR1179, MLST8, ATP6V1C2, ATXN1, AHRR, RPS2, SNORA64, SNORA10, SNHG9, SNORA78, RNF151, TBL3, NDUFB10, MIR1469, ASB13, TASOR2, HOXD13, RAB11FIP1, SYNGR3, MIR10A, HOXB4, MIR6730,
RNU6ATAC18P, HOXC-AS1, PEMT, SAMD11, HOXA11, HOXA11-AS, DPEP2, DPEP3, DUS2, MIR7-2, CASKIN1, RN7SL62P, EFEMP2, CFL1, CTSW, SLC25A22, ZNF276, FIBP, RPL3L, MYMX, LINC00629, PANO1, VPS9D1, PNPLA6, TOR2A,
MIR5689, HSP90AB1, SLC25A45, MIR548AA2, ACTG1, TTC39A-AS1, CIRBP-AS1, ELFN2, CCN2, SPOUT1, ECI1, CCDC85B, TIGD3, RNU6-220P, RRP1, RNU6-1298P, LONRF2, SPRY4, POLR2L, HOXB1, FCN1, POU4F2, TSPAN4, SSR3, FRMD8,
SPRY4-AS1, RN7SL253P, LINC01971, NAT9, PELATON, LINC01780, SLC38A12, HOXD9, SUGP2, SPAG4, RN7SL121P, MIR424, MUS81, FSCN2, MIR503HG, FOXC1, ARMC6, MIR503, RNA5SP250, MIR608, HOXC8, CEND1, MLH3, NR2F2-AS1, FOXCUT,
IRF4, AEN, RN7SL704P, GRHL2, PLA2G4D, LINC00624, GZMM, HCN2, MIR6776, MIR6782, ATXN7L3, ASB16-AS1, TMUB2, CPNE7, RPS21, SCAMP5, RN7SL261P, NR2F2, RPP25, TGFBR3L, LINC02166, LAMA5, CABLES2, MGAT3, DNAJB1,
RNU1-75P, IGF2BP1, FAM174C, MIR639, BOP1, MIR7112, SCX, HSF1, IPO13, DPH2, ATP6V0B, B4GALT2, ITCH, NPC1, RNU6-580P, NOC2L, FBXO6, DACH1, ASB16, FAAP100, RN7SL811P, RNF215, SEC14L2, RNU6-564P, MTFP1,
REXO1, GATD1, EVX2, HOXC4, PEX11G, PRR36, MIEF1, HM13-AS1, HM13, RNU6-384P, NDUFB7, NCBP3, KLHL17, RNY1P16, RN7SL709P, LINC01475, MPRIP-AS1, PLIN2, CYP1A2, SLC12A4, MIR542, RNU6-87P, MIR4518, CYP1A1, ZNF598,
NPW, RN7SL219P, NHERF2, ID1, SNORA59A, MIR4513, CSK, LMAN1L, MIR4647, SEMA4G, MIR450A2, DPEP2NB, HOXB5, HAUS6, MIR450A1, MIR450B, SNAPC2, SYNE3, HOXD8, TMEM129, TACC3, NKX2-3, MIR4308, CCDC24, KLHL10,
GIP, HOTTIP, ZCCHC24, RNU4-44P, PLA2G4E, MIR4292, ULK3, MIR6882, CPLX3, HOXA-AS2, HEBP2, ZNF644, LDHA, IDH1, SPTBN4, EPRS1, EEF1AKMT3, HEXIM2, BFSP1, MIR5093, CHDH, ARL2BP, MTHFD1L, MIR212, CLASP2,
GCHFR, TM6SF2, MDFIC, JPT2, LAPTM5, SETD6, FBXO44, PTPN18, IL4R, SMIM10, CHST15, DCUN1D5, NSUN3, MAILR, QNG1, PCTP, SRXN1, MIR7845, MAPK3, TEC, DNM1P35, HUS1, SULF1, FLII, BOLA3,
MTMR4, ZBTB40, NT5C3B, CCDC138, UBE2I, FHDC1, CFAP96, PCNX4, BOLA3-DT, USP39, RRP8, SUCLA2-AS1, PDCD6IP, SSNA1, KIF21A, ARHGAP17, ARL13B, ACP2, SYDE2, LHX4, GATA6-AS1, MGRN1, TFAP2C, KCTD11, RAI1,
ZNF414, LOH12CR2, RBM15, ABCD4, CFAP61, NT5C1A, RIPK4, ENO1, UTP11, BORCS5, GAS6, AKAP5, VRTN, BRWD1-AS2, SMIM10L2A, SUCLA2, MYO6, ST6GALNAC2, POLR2D, NAB2, SCGB1D2, ACAT1, GEN1, VPS26C, ZBTB5,
TIPARP-AS1, TMEM131L, NIM1K, PLXDC1, TAX1BP3, NDUFB9, MIR3193, MICOS10, DSC2, GABPA, LY6K, FLNA, NBL1, ZNF529-AS1, KIF9-AS1, DONSON, TMEM229B, VAMP3, KCNA7, EPB41L2, IL17RB, SULT1C2, KCNH8, ATP2A1-AS1, PDLIM3,
ILK, GAPDH, PIKFYVE, GALNT1, MAT2A, SLC25A36, SNX6, ITPRIPL1, FOXN3-AS1, LINC01431, ZFYVE16, ANAPC2, RYK, DOCK9, DDX41, CDKN2AIP, IL6ST, PLCG1-AS1, SLC25A19, MLXIP, LRRC58, E2F8, JUND, MEF2A, AFF1,
GAS6-DT, ECSIT, PLEKHA3, SFXN4, HERC5, TARS3, SCMH1, DALRD3, ACO2, MICOS10-NBL1, ARHGEF17, AK7, MIR3188, BBOF1, CYP2R1, DYNLL1, ISCA1, PLIN3, CACNA2D3, ADAMTSL5, HTRA3, APOA1-AS, OTUD1, MORN4, SOS1,
FBXO2, MIR3141, SNAI2, EMC6, MID1IP1-AS1, GTF2IRD1, CRPPA, GNG5, CETN3, PIMREG, SLC10A3, ENTPD5, ERCC6, PTRH1, C14orf132, UBQLN4, RIOK3, CCPG1, MANEAL, SRSF9, LRRC28, PATJ, BRI3BP, AKAP7, CYP51A1-AS1,
OXA1L, HUWE1, RTKN, BCAR3, PIERCE2, LCA5L, MIR132, UFSP2, USH1G, NECTIN2, MITF, SLC25A15, DISC1, FGFR4, MAGOH, ANXA6, POPDC1-AS1, ACVR1C, CRKL, MNT, SETD2, MYH9, DCLK1, SH3BGR, LINC01763,
CCDC88C, ANXA11, MICALL1, DCAF8, CYTH1, PCYT2, EBAG9, BLVRB, STC2, HDGFL3, OGFRL1, TSC1, PCM1, TMEM150A, ANXA3, GPRIN1, SUN2, SMG7, TTC23, TIMP4, KRAS, FUT4, PIWIL4, VPS28, URB1-DT,
TCFL5, PCBD2, NID1, SCN8A, FADD, ANKRD40, GFI1B, TCF7L1, OPRL1, RTN2, USP53, SMG7-AS1, SHANK2, PTPRO, DNAL4, TATDN1, OLIG1, DYNLT1, POPDC1, CFAP99, OGDH, LAMC1, PCYT1A, TBX2, ZCCHC18,
USP31, MPC2, ENO1-AS1, DHFR2, FRMD5, RNF144A, SEC62, RTN4RL2, SUSD6, ACER2, URB1, SH2B3, TMEM132E, SREBF1, EIF3A, ICMT, PRDX2, GATA6, GCLM, XKR7, UTP3, CYP46A1, HTR6, SPATA7, PLEKHH1,
FRAT2, ZHX1, TUBA1C, TBC1D1, DSTN, RALA, FUNDC1, RCOR3, MIER1, FOXO6, ATP5MC2, PHF5A, LIFR-AS1, PRDX6, DNAI4, FASTKD1, SKIL, MIR548AW, SPPL2A, FLYWCH1, ZHX1-C8orf76, LAMTOR2, BBIP1, ZNF629, DNAJC1,
RGS19, OTOP2, CAMKK2, TCIRG1, MIR760, KCTD13, YPEL2, DDX17, CSRP2, NEMP1, SEPTIN6, NR1H3, GNA13, RASSF3, NT5DC3, TOP1MT, PITPNC1, PCDH12, UTRN, OSR2, COG1, CAP2, MAP3K21, MATN2, RBM15-AS1,
MPC1, RNU6-947P, GRASLND, IRS4, RALGPS2, ATL2, NPAS4, IRGQ, UNC5A, KLF7, HERC6, TBKBP1, TMEM132E-DT, ZFYVE28, SLC7A1, CD164, NCOA1, ICMT-DT, COQ5, PLCG1, DIPK2A, RPS6KL1, GTF3A, MACIR, ZNF346,
UPF1, NNT-AS1, DNAJC5B, LMBR1, SPRY1, BMPR1A, AGO4, PKD2L2, UIMC1, OSBPL3, TMEM150C, SHOC2, LINC01144, WBP4, ATP5PF, ZBTB11, MIR1538, MYO9A, FAM89A, DSCAS, TTLL11, CAMK2D, DOCK9-DT, GNG13, TIPARP,
PACSIN3, PTMA, NFYA, DDHD1, RNU6-359P, ADORA1, ATP5F1EP2, ZNF576, DGKE, RAB40C, SKIDA1, MYL6, POU3F2, HSD11B2, ATG16L2, LHB, ELF1, FAM219B, KMT2B, GNG3, FKBP4, NDST1-AS1, STAT4, PPP2R1A, DVL1,
TOR1AIP1, KLF9, ATP6V1E2, RGL3, ZNF185, TWIST1, CLTCL1, ATG4D, DDIT4, TUBA1A, ARID4A, SLC25A25, MIR8057, AVPI1, FOXK1, NAIF1, PLXND1, COLEC12, EFNA2, GRK6, RNU7-85P, COL26A1, FOS, NSUN4, SRRM5,
METTL1, NDST1, MYB, ZBTB18, LINC01344, ANP32E, MIR191, KAT6B, TOM1L1, ZSWIM5, PCYOX1, CCDC78, ATP1B1, HAGHL, NNT, MIR3650, RNY4P20, ARMH4, TP53I3, PSMA3-AS1, LOX, TARID, TPBG, GPR157, CDK10,
HOXA13, MIEF2, MIR6508, IRX6, UBALD1, ACBD5, APOA1, NDUFAF3, CNTFR-AS1, MBD6, MIR6787, CDK18, FBXL6, LINC01781, NEFH, DDAH1, BRWD1-AS1, FKBP7, CACNB4, VCAN, ZYG11B, ISG20, ATP2A1, OCEL1, RNU6-1098P,
SNCG, NFAT5, LINC00857, ASPNAT, DIRAS1, DCAF6, ROBO1, RNF10, GSC2, DDIT3, KDM4B, HOXC12, MIR425, GJA1, SYNGR1, FOSL1, CRIP2, MIR4469, LINC01629, ZBTB7B, RHOQ, KLF10, MBOAT1, MRTFA, RNU6-535P,
KCNK6, SULT2B1, ZBTB11-AS1, CSPP1, IGFBP6, SEPTIN4-AS1, PIM1, MTCL1, ARRB1, KCTD2, KCTD12, RNU2-17P, APOLD1, RNA5SP35, TCF21, PTPRH, GLB1L3, ZSCAN2, MIR1244-1, LINC02417, IFNAR2, STK3, NPTX1, C20orf181, MIDEAS,
MYO15B, NOP14-AS1, LINC00524, OXT, SLC75A1, FOXK2, PIP5KL1, CYP27B1, HOOK3, RC3H1-IT1, TNRC18, CDR2L, MRPL58, RNU6-362P, HAPLN2, PKNOX2, NDUFA7, ZNF837, SAXO5, OR5K2, ACSS1, RAB31, TWF2, MID1IP1, PKNOX2-AS1,
TH, KLHDC2, LINC02545, MLLT10, CATSPERQ, TRAF4, RHOF, CAMKK1, COL18A1-AS1, TRAF2, FLNB, RPS28, RNF170, PABPC1, RNU6-468P, SLBP, TNPO3, RNU6-999P, PLOD2, SPINK4, CDKN1A, MIR616, N4BP3, TMEM95, RNU6-511P,
RFC5, DDIT4-AS1, ARHGAP45, BSCL2, C14orf93, SENP8, LINC01089, ZCCHC2, LINC00523, ATP6V0C, HDAC11, METTL26, WFIKKN1, MCRIP2, BMP7, AXIN1, CRNKL1, HSPA2, SLC35G6, SNORA3B, DNMBP, RNA5SP18, FAM131C, RNA5SP40, RC3H1,
ARL3, FHL3, TMOD1, MSX2, HAAO, PXDC1, LIMK1, MYOG, SLC52A2, AAAS, SH3PXD2A-AS1, C17orf67, MACC1, SETD1B, PRC1, PADI3, MIR6813, SFXN2, MINDY3, P2RX2, RFPL1S, HDAC11-AS1, LKAAEAR1, PRR25, SLC35B2,
UBE2H, SMCR5, HIC1, PFN3, MAP3K4, BCAS4, SMCR2, RNU6-495P, MIR4686, CIB2, GACAT2, CHML, LTBP3, IDH3A, CCN1, MIR1204, AFAP1-AS1, SOAT2, SERINC2, MIR943, CRB2, RNU6-304P, MIR33B, MIR6777, GZF1,
IQCJ-SCHIP1-AS1, UBL4A, MIR615, IGSF22, LINC00208, PANDAR, LRP5L, MIR4691, TBC1D13, DHCR7, YIF1B, LRMDA, PSMG4, TNFRSF11A, AP3D1, NTF4, CGB7, CGB8, CGB1, CGB3, CGB2, CGB5, MIR5191, SNORA3A, TLE3,
NADSYN1, ERI3-IT1, EMD, LBR, ZBTB42, PEX10, HOXC5, TUBB2B, DHX37, DOT1L, INPP5A, RNU6-261P, NXNL2, CSDC2, STK24-AS1, RN7SL76P, PFKL, F12, RN7SL697P, CCDC28B, LRRC20, RNF223, RNU6ATAC20P, RNASEH2A, PI4K2A,
LINC00471, RNA5S17, SIAH2-AS1, IRF2BPL, TOR1AIP2, SEZ6L2, ASPHD1, VASH1-AS1, BCL3, RAB36, MIR7113, MIR149, PVT1, RN7SL2, TNFRSF13C, THRIL, GFAP, GRAMD1A, DLX2, SOX9, DLX2-DT, MIR1285-2, STK24, NKPD1, SYTL3,
GABRD, KPNA2, HSDL1, TLX1, TRMT9B, EOMES, DNAAF1, ELF3-AS1, LINC00554, SOCS1, GPR84, SNX24, DOK3, RNU7-140P, C15orf62, RNA5SP296, RSPH14, JCHAIN, PTP4A2, HDHD5, PROS1, B3GALT6, SCAMP2, RN7SL204P, RNA5SP515,
PLEKHN1, NINL, ZBTB4, SDF4, HKDC1, MANSC1, RNU6-225P, MIR6753, POLR2A, TLX1NB, RPL27A, NEBL-AS1, GPRC5C, KMT5A, MIR3159, EXOC2, SLC16A3, RN7SL22P, MSRB1, NEBL, APOC3, LINC01873, P2RX4, CCDC107, PLAC1,
ANKRD9, SIAH2, MEAK7, LINGO3, RN7SL69P, MYL6B, OTUD7B, LINC02288, MIR1238, RNF181, BHLHE40-AS1, SLC39A11, CNOT2, PDE9A, RAB25, RN7SL573P, LENEP, TBC1D2, ATF3, NXT1, CDIPT, RNU6-341P, ANKH, CARD10, RNU2-33P,
RN7SKP69, KCNN3, TNS1, HNRNPAB, DEGS1, WEE1, IQCN, NCOA4, CDIPTOSP, IMPDH2, RAB19, GPC6, TNP2, SH2D3C, ZNRD2-DT, ZNRD2, ENG, CDKN2C, BRWD1, MIR6893, ARPC1B, RNA5S16, MRPL48, WDR90, MIR671,
SCARNA22, NDUFS8, MIR6745, ANTKMT, SLC37A3, INS, PPM1N, PPP1R42, FYCO1, CLRN1-AS1, RN7SL237P, FAM228B, MAP2K5, BHLHE40, REV1, RNU6-665P, INS-IGF2, SF3B6, FAF1, CARM1, SC5D, RPS5, CYP51A1, RNU1-124P, GHRH,
NACC2, RMDN3, RNU7-12P, MIR6798, C1QTNF12, S1PR5, KEAP1, ELF3, RPL24, CCDC88B, LINC02557, RNU6-61P, FAM90A1, RPS27A, CALML6, PPTC7, OVCA2, ST8SIA6, HID1, OTOP3, HID1-AS1, RNU6-192P, HASPIN, MIR4754, MIR6808,
RN7SL708P, ZCCHC8, EIF1, SELENOO, PRR5-ARHGAP8, SUSD2, TBC1D14, SSTR5-AS1, CDKN1B, LAMTOR5-AS1, CA9, SSTR5, CTSD, RN7SL756P, HES3, MIR3936HG, AIPL1, RNU6-293P, STMP1, TMEM250, SLC22A5, CLHC1, MIR378I, MRPS10, AIRE,
TAF10, RNF212, MAPK13, DYNC2I1, PPM1M, CPNE6, C2orf68, MYL7, LINC00543, LRRC45, FAM89B, MIR4296, RN7SKP259, POLRMT, PDE4C, PALM, SGIP1, TTLL12, TONSL-AS1, CARMIL3, EXOSC2, GDPD3, AHNAK, CTXN1, HOXA2,
MIR6758, AKT1, CFAP74, CNN1, SPIRE2, RNA5SP248, IGFL2-AS1, JUNB, BCL2L13, RNA5S15, ATP6V1E1, GPR37L1, AMDHD2, WSB1, VASP, MIR7155, RN7SL356P, TIA1, KDM4A, DPCD, C2orf42, MIR4522, CENPX, DPM2, UBTF,
ZIC2, FILIP1L, RNU6-1306P, KIF7, SIRT7, NCAPH, PCDH9-AS2, LINC01977, NPB, ARFGAP2, TLR9, PCBP1-AS1, COL16A1, IQCC, LINC01165, SYNJ2-IT1, MIR23A, NCOR2, HAPLN4, PPP1R36, PAK6-AS1, MIR27A, IGFBP5, MIR193A, MALAT1,
PLK5, ARHGEF39, MIR4534, MIR24-2, SYS1-DBNDD2, IDH1-AS1, NMUR1, AP3B2, DUSP7, RNA5SP341, CAPN2, TXN2, RNU6-128P, TSFM, PPIG, ASS1, PRAM1, SLC39A4, ST6GALNAC4, ADIRF, MIR548C, FANCA, LINC00887, RNU6-702P, EHD1,
DNTTIP2, SP8, PSMD12, CBX8, CRIP1, TTC39A, PRM3, STK32C, DDB2, RNU6-35P, FAM187A, EFTUD2, AGTRAP, RNU6-152P, LAGE3, RN7SKP55, HOXD3, XXYLT1, PRKD2, TGFBR3
